Organism: Danio rerio
Source: ZFIN single-gene phenotypes, by affected structure or process
Aspect: zebrafish anatomy

Genes whose perturbation gives this phenotype (18):
- acvr2aa (activin A receptor type 2Aa): (decreased size) WT + MO1-acvr2aa ZDB-PUB-050701-3; (shape) WT + MO1-acvr2aa ZDB-PUB-050701-3
- acvr2ba (activin A receptor type 2Ba): (decreased size) WT + MO1-acvr2ba ZDB-PUB-050701-3; (shape) WT + MO1-acvr2ba ZDB-PUB-050701-3
- ahr2 (aryl hydrocarbon receptor 2): (structure) ahr2<hu3335/hu3335> ZDB-PUB-120117-13; (morphology) ahr2<osu1/osu1> (SPF 5-D) ZDB-PUB-180302-7
- edn1 (endothelin 1): (malformed) edn1<tf216b/tf216b> ZDB-PUB-030304-18; (fused with maxilla) edn1<tf216b/tf216b> ZDB-PUB-030304-18; (curved caudal) edn1<tf216b/tf216b> ZDB-PUB-030304-18
- ewsr1a (EWS RNA binding protein 1a): (protruding) ewsr1a<zm00260171Tg/zm00260171Tg> ZDB-PUB-150127-10
- fgfr3 (fibroblast growth factor receptor 3): (intramembranous ossification delayed) fgfr3<zf3388/zf3388> (AB) ZDB-PUB-200710-20; (poorly ossified) fgfr3<zf3388/zf3388> (AB) ZDB-PUB-200710-20; (poorly ossified) fgfr3<zf3389/zf3389> (AB) ZDB-PUB-200710-20; 1 more
- gnptab (N-acetylglucosamine-1-phosphate transferase subunits alpha and beta): (decreased amount) WT + MO1-gnptab ZDB-PUB-150926-4
- hand2 (heart and neural crest derivatives expressed 2): (shape) hand2<c99/c99> (AB) ZDB-PUB-100625-26
- kat2a (lysine acetyltransferase 2A): (increased amount) kat2a<co1007/co1007> (AB) ZDB-PUB-181115-3
- kat2b (lysine acetyltransferase 2B): (increased amount) kat2b<co1008/co1008> (AB) ZDB-PUB-181115-3
- nkx3-2 (NK3 homeobox 2): (anteroventral orientation) nkx3-2<ua5011/ua5011> (AB) ZDB-PUB-200613-5
- rmrp: (intramembranous ossification delayed) rmrp<zf3563/zf3563> ZDB-PUB-190627-12
- rspo3 (R-spondin 3): (osteoclast active) rspo3<zf3495/zf3495> ZDB-PUB-210314-3
- scxa (scleraxis bHLH transcription factor a): (composition) scxa<kg170/kg170> (AB) ZDB-PUB-190518-9; (decreased mass density) scxa<kg170/kg170> (AB) ZDB-PUB-190518-9
- sox9a (SRY-box transcription factor 9a): (decreased size) sox9a<hi1134Tg> ZDB-PUB-050209-1
- sox9b (SRY-box transcription factor 9b): (aplastic) WT + MO2-sox9b + MO3-sox9b ZDB-PUB-050209-1
- stat3 (signal transducer and activator of transcription 3 (acute-phase response factor)): (morphology) stat3<zf3574/zf3574> (AB) ZDB-PUB-220801-3
- wls (Wnt ligand secretion mediator): (absent) wls<c186/c186>; ir937Tg ZDB-PUB-161203-3

Phenotype: dentary
Dermal bone that forms the antero-lateral part of the lower jaw. It first appears around the anterior end of Meckel's cartilage (5.1 mm NL). In the adult, the dentary meets its counterpart anteriorly at the mandibular symphysis. The dentary abuts the retroarticular posteriorly, and it surround the anguloarticular. The dentary is connected to the maxilla by the maxillo-mandibular ligament. Dentary teeth are absent in cypriniforms, but are present in other ostariophysans.
Identifier: ZFA:0000191
Synonyms: dentary bone
Parent terms: is a dermal bone; part of dermatocranium; part of ventral mandibular arch
